# immune system process

Organism: Xenopus laevis
Source: Gene Ontology annotations
Aspect: biological process
Evidence codes: IEA electronic annotation

Any process involved in the development or functioning of the immune system, an organismal system for calibrated responses to potential internal or invasive threats.

Genes annotated directly: acts upstream of or within, IEA (12):
dnaja3.L, dnaja3.S, ifih1.L, ifngr1.S, ikzf1.L, jak2.L, lcp2.L, ptx3.L, ptx3.S, rigi.L, zfpm1.L, zfpm1.S

Further genes annotated to more specific terms (199):
abl1.S, acod1.L, acod1lb.L, aicda.L, aicda.S, b2m.S, batf.L, bpi.4.L, bpi.L, bpi5.L, c1s.L, c2.L, c3.L, c6.2.L, c6.L, c7.S, c8a.L, c8b.L, c8g.S, c9.L, ccl20.L, ccl4.L, ccl5.L, ccr2.L, ccr7.L,
ccr7.S, cd28.L, cd28.S, cd40.L, cd40.S, cd40lg.L, cd74.L, cd74.S, cfb.L, cfb.S, colec11.L, colec12.L, colec12.S, cracr2a.S, csf3.L, csf3.S, cst7.L, cst7.S, ctse.L, ctse.S, cxcl10.L, cxcl10.S, cxcl12.L, cxcl12.S, cxcl13.L,
cxcl14.L, cxcl2.S, cxcl8a.2.L, cxcl8a.2.S, cxcl8a.L, cxcl8a.S, cxcl8b.2.L, cxcl8b.S, cybc1.L, dapk1.L, dapk1.S, dhx15.S, eda.L, eda.S, endou.L, enpp1.L, enpp2.L, enpp2.S, epor.L, fas.L, faslg.L, faslg.S, fcn1.L, fcn1.S, fkbp1a.L,
flvcr1.L, flvcr1.S, gata1.L, hla-dra.L, hmces.L, ifn3.S, ifng.L, ifng.S, ikbke.L, il10.L, il10.S, il15.S, il1b.S, il21.S, irak1.S, irak1bp1.S, irak4.L, jagn1.L, klhl6.L, klhl6.S, levi.L, lif.L, lmo2.S, lta.L, lta.S,
ltb.S, ltbr.L, lyn.L, magainins.L, masp1.S, masp2.S, MGC130869.L, MGC79670.L, mhc2-daa.L, mhc2-daal.L, mhc2-dab.L, mhc2-dba.L, mhc2-dbb.L, mhc2-dcb.L, mhc2-dma.S, mid1l2.L, myd88.L, myd88.S, nbn.L, nemp1.L, nemp1.S, nfil3.L, nfil3.S, pglyrp1.S, pgq.L,
pikfyve.L, pld3.L, prex1.L, prf1.L, pycard.L, rab44.L, rabl3.S, rag1.L, rag1.S, rag2.S, relb.L, relb.S, rev1.L, rev1.S, ripk2.L, ripk2.S, rnf168.L, rnf8.L, rnf8.S, samhd1.L, sanbr.L, sbno2.L, sbno2.S, slc15a4.L, stat1.L,
stat1.S, stat4.L, tal1.S, tap2.L, tbk1.L, tbx21.L, tcf21.L, tifa.S, tlr1.L, tlr2.S, tlr3.L, tlr5.L, tlr6.L, tlr7.L, tnf.L, tnf.S, tnfaip1.L, tnfrsf14.L, tnfsf10.L, tnfsf10.S, tnfsf10l.L, tnfsf11.S, tnfsf13b.L, tnfsf15.L, tnfsf15.S,
traf3.L, traf3.S, trim14.S, trim21.L, trim25.L, trim25.S, trim39l.2.S, trim39l.L, trim47.L, trim65.L, trim8.L, trim8.S, uba5.S, unc93b1.L, vtn.L, was.L, was.S, XB22061511.L, XB5729975.S, XB5762393.S, XB5765006.S, XB5772270.L, xiap.L, xt6l.L

Identifier: GO:0002376
Parent terms: is a biological_process
Child terms with annotated genes: leukocyte homeostasis (1); somatic diversification of immune receptors (15); immune effector process (26); activation of immune response (31); myeloid cell homeostasis (11); production of molecular mediator of immune response (16); tolerance induction (2); immune system development (19); immune response (156); antigen processing and presentation (13); T cell selection (1); leukocyte activation (19); leukocyte migration (3)
